Organism: Homo sapiens
Source: GTRD 20.06 (part 2 of 4)
Method: at least one ChIP-seq meta-cluster of the factor in the promoter, -1000 to +100 bp from the transcription start site

Bound genes, continued:
PLXNA2, NUP98, ZC2HC1A, CAND2, SGTB, SPOCD1, SLC30A6-DT, AAMDC, UBA52, ZBTB41, NPAT, SMAD6, BRIX1, CCDC28A-AS1, NIT1, DYSF, FBXL13, LOC124902453, CDK8, DSE, SNRPB, NINL, TANK, ENSG00000263020, MCF2L2P1,
NFYA, TDRKH, LRP2BP, C14orf119, AL022313.2, HDLBP, WDR27, C1orf87, AC004803.1, EDA, ENSG00000253882, DTWD1, ATXN2, CUTA, ENSG00000270419, PPP3CA, MIR17HG, NRIP1, NRL, CFAP53, COL5A3, GPR37, MEX3C, LINC00365, RMND1,
PPP1R3B, ENSG00000197182, TENM3, SFSWAP, HTRA3, DBNL, ZNF564, IKBKG, DEK, CCDC24, AC017104.3, NFATC2IP, AC005256.1, KCNK10, NT5C1A, PARP1, PFKFB3, PHF12, LRRC59, TNFRSF6B, AL663074.1, ANK2, ENSG00000249673, PRPF38A, AKAP10,
NDUFA12, KIF1A, SLC6A15, GUSB, CENPQ, NEDD8, MRPL32, ENSG00000226912, DLGAP4-AS1, C12orf57, GMDS, ZNF823, DYM, RIBC2, NCCRP1, MAD2L1BP, LIG1, TUBA1C, CTTN, COX10-DT, USP32, GDF15, GGA1, LYPLA2, CERKL,
DNAL1, AC010198.1, FZD4-DT, FAM20B, AC005519.1, LAMTOR5, ENSG00000238290, PTK7, PHLDB2, SLC39A3, SMIM1, ISLR, FLT3, MTM1, CYP24A1, ID3, ZBTB49, AC254629.1, SPATA20, ANXA4, KICS2, MIR4638, EML2, TADA2B, POLR1E,
MAPKBP1, TMEM63A, PTCD1, USP1, NCAM1-AS2, AP001160.2, MFSD1, EGFR, NDUFAF3, SEMA4F, ENSG00000257718, IL12B, FGD1, AGO2, CDKL2, COPG2, CYP2R1, ZNF713, MRNIP, CKLF-CMTM1, ENSG00000225138, NUDCD3, TSPAN32, MAP4K2, CARD19,
UBR5, AC145285.6, AP2A2, FKBP5, ENSG00000224786, PRKAR2A-AS1, PLEKHJ1, ZNF444, AC021188.1, CTTNBP2, ODF2L, HARS1, SLC43A1, EIF2AK1, TMEM130, RCAN3, EIF1AX, CFAP221, KLF14, SON, AL136172.1, LZTS1, MYL11, MATN2, CHST1,
KCNH4, CMTM8, GTF2A2, USP35, HEG1, PDE4D, KCNN1, TOP1, LAP3, DDX41, ZMYND10, RMDN3, MAPK8, RNF213-AS1, REEP5, LENG9, PIM1, MT1X, ENSG00000223799, AL157904.1, DLGAP3, FARP1, DPP8, ENSG00000259372, VCPKMT,
GPI, GOLGA2P9, LIF-AS2, HS6ST1, CLCNKA, QPCTL, LNPEP, GNS, NOC2L, TBCC, HEBP1, FZD1, LOC284788, PDCD10, YPEL5, THOC6, HGS, PTPN21, FBXO48, HNRNPDL, SLC27A6, AC097639.1, USP40, PFN1, MMP15,
SLCO5A1, STT3A-AS1, SF3B2, ENSG00000228043, SKIC2, MON1A, PRTFDC1, ZNF133, MIR378D2HG, NLRC5, CDAN1, ABCA3, ENSG00000267905, SENP1, HAX1, MAPK8IP3, GLYATL1-AS1, AF111167.1, APOBEC3B, ZNF517, AC134772.1, TAF5L, UBXN2B, ACTL6B, OCA2,
STUM, AL365295.1, NXPH3, KCTD13, AK7, RAD51-AS1, URI1, CCDC142, RGS7, CUL4B, TMEM131, MBTD1, WWTR1, BNIPL, AC005280.1, PPP1R21, ENSG00000274086, LYSMD4, SUPT5H, RYR1, CXorf58, UBE2E2, RABGGTA, ZDHHC3, WEE1,
ENSG00000262583, ZNF875, CKAP4, TTC39C, NSL1, HMCES, ENSG00000260475, MTX3, SPRY3, KLF13, CCDC112, ENSG00000251298, GJA1, LARP1, NAA38, MACROD1, FAM135A, MAML3, REG4, CDK5R2, MAP3K9-DT, LMBR1L, CAGE1, CACTIN, ENSG00000261220,
FDFT1, TLR5, ANKRD6, ENSG00000255234, QSOX1, PARD6G, RNASEH1, LRFN3, KMT2C, LONP2, PPP1R3D, EXT1, PDE2A-AS1, SLC41A2, EDC3, SF3B4, ULBP2, KLRG1, ENSG00000253390, RBBP6, WDR25, CHD3, POLR3C, ZNF500, ENSG00000230373,
NUP93-DT, BCORL1, TAC3, ARMC8, ENSG00000282996, NOVA1, POFUT4, STOM, SLC25A4, CCND2, DHRS12, GDPGP1, ENSG00000250222, SNX25, CDH15, CASP2, NR4A2, TMEM126B, INVS, TM9SF4, INSM2, NDUFA6, MAP4K5, HIPK3, AL033528.2,
PNKD, HLF, IL32, ECHDC2, CCDC137, EIF5A2, RACGAP1, SLC4A11, B9D1, TNFRSF19, C6orf120, VMA12, DMTF1-AS1, ENSG00000234494, ZCCHC12, TGIF1, PLEKHH1, PTGR3, Z99943.1, CENPF, ZDHHC23, MUTYH, ENSG00000151327, ENSG00000279283, NASP,
KYAT3, NSG1, GOLGA8B, ENSG00000228709, HOXA4, ZBTB44, AATF, MRPL18, AFAP1L1, INPP5F, LARS2, ENSG00000225880, CLPX, ENSG00000259498, CHP1, NPAS2, CACNA1A, ZNF449, NF2, BAG5, TMTC4, CDKL1, ENSG00000267395, AL360181.4, AMZ2,
RNF216P1, KGD4, FAM184A, MIR4674, KLHL5, RASSF7, ACSM3, AC022509.4, TMEM132B, MTCL2, LOC105379699, AGAP1, CLTCL1, PFKFB2, SNX30, TAMM41, SRPK1, TLE6, FIS1, SAMD4B, PXN, SERINC5, AD000671.3, AC069213.1, MRPL34,
SDHAF3, CSF2RA, DYNLT4, OASL, HAUS7, NAA35, BMS1P4-AGAP5, DYNLT3, ASH2L, MDM2, AC010997.5, OPN3, ENSG00000254553, PLLP, RXRB, PFDN1, PAF1, MRPL38, ENSG00000279689, KLRG2, CAPZB, RN7SL684P, ENSG00000266969, NIBAN3, AC100810.3,
SNORD95, ENSG00000256378, GUCY2D, RBFOX2, AL356488.2, CLIP1, NFRKB, GET1, ENSG00000227295, XPOT, ZNF354A, TBX21, SCAPER, CPEB2-DT, TMEM94, AC099508.1, FASTK, SLC39A6, L3MBTL2, TAB2, THOC5, BASP1-AS1, SLCO2A1, RBM14, IER2,
SCD5, MACROD2, PRPF39, GPR176, USP15, KC877392.1, GAB1, CFAP119, MIR3197, MSLNL, ABHD14B, AC135048.3, HABP4, ZNF487, TENT4B, SDK1, TCP1, AHNAK, SLC16A2, GMPR, PRECSIT, ENSG00000171570, ZSCAN29, PBX1, LINC01970,
DAPK1, ABCC3, EIF3J, CYCS, DDN, SULT6B1, SLC16A7, PCLAF, ST6GAL1, ZNF3, C1GALT1C1L, GSPT2, PTGER2, ALDH3B1, NSUN4, THYN1, ATXN2-AS, SKP2, LDHB, PDK2, ENSG00000256943, PIGX, AC016738.1, SLC16A13, DUSP22,
BAG3, SPR, GOLGB1, AFDN, ITPR2, AC138207.4, TXNRD1, OSR2, AVPR2, AC005342.1, C1orf21-DT, DNAL4, CBLN3, ZBTB8B, LIPE, AL672277.1, ENSG00000267261, AC100778.3, KYAT1, ENSG00000233613, UBTD2, CCDC92, POLA1, ENSG00000235010, DMRT3,
DKFZP434A062, SMYD4, SPTSSA, MIR5188, STON1-GTF2A1L, NUDT16-DT, AMN1-AS1, SH2B1, ANKIB1, ENSG00000186854, STK10, CCDC146-AS1, MCM3, THAP10, REXO5, SLC35B1, ZNF382, ENSG00000260641, PUDP, SYNGR2, UPK3B, GABPA, DBF4B, ZNF708, ELP2,
P2RY4, ANKRD34A, TSR3, SLC38A4, ZNF134, AL139246.5, LRRC37A5P, IGF2R, ZC3H14, XRCC1, NTNG2, LACTB2-AS1, ENSG00000225446, PKD1P6, JUNB, PTPN18, PGK1, PRELID3A, ZNF611, RIOK1, RFX1, SLC6A17, MTHFD2L, RIPOR1, SNRNP48,
TPP1, FAM89B, NNT, PTTG1IP, ENSG00000279086, INKA2, PTCH1, PGM2, CREBZF, ENSG00000226853, ENSG00000158169, GAS5, ENSG00000258311, AL357314.1, SH2D5, MAP3K10, PDCL, VIPR2, DCUN1D5, ARL5B, STRN3, OXSM, H2AX, ENSG00000176700, SCARB2,
UTP20, ENSG00000257622, SLC25A34, NCBP2AS2, TXNDC15, MCAM, ATIC, HECW2, TEAD2, SPHK1, RPL26P8, NDUFB11, EMC6, SNX16, ZBTB20, MPDU1-AS1, ENSG00000261459, AL139286.2, CYP4F12, CENPK, SSBP4, FBXL3, SCAANT1, MPHOSPH6, NT5M,
ENSG00000264070, PEX10, PXMP4, AC025287.2, HERC4, CTBP1, AL023803.3, CLDN3, ALG5, CSNK1E, FBXO22, ZNF44, ZNF700, PARP10, HAPSTR1, ZNF747-DT, ANG, DCAF16, ANKRD65, MAFB, RAB31, TRIM37, LRCH4, MTHFD1L, RAB11FIP5,
TLE4, AL590705.1, HSPE1-MOB4, LMBRD1, JARID2-AS1, SNORD46, ZNF160, TMEM267, ARHGAP18, ENSG00000224086, AC114956.1, NSRP1, ILF3-DT, TARDBP, ENSG00000270607, MIR933, SYCP2L, KCTD1, SIRT6, POLR3D, TNXB, DDIAS, TSN, NEURL1B, FNDC3B,
KRI1, DGCR2, UQCC2, MYH14, LINC02614, ARMC10, GLT8D2, TNFRSF1B, RTL10, UQCRH, AC010761.2, DRAXIN, GATA6, ENSG00000229931, EXOSC10, NRAV, PCOLCE-AS1, SBDSP1, SELENOS, BTD, SRSF2, IER3IP1, LOX, LINC01315, RPL15,
AAMP, TUFM, MAHAC, KDM4D, IDUA, SLC16A6, PRMT3, CNNM3, C2, AP000781.1, CPS1, MAPK1, RPA1, SPEF2, EMX2, SLC39A1, PHF21B, HM13-AS1, LINC00629, ENSG00000185168, ADCY2, ETV2, AC003102.1, UCK2, MARCHF5,
GMDS-DT, CEBPB, HSPA9, AL645939.4, ENSG00000064489, CELSR3, DOCK7, WDR19, SEC63, TEX10, ARAP3, HAGLR, AC106028.2, RAD21-AS1, AQP1, ENSG00000253695, ZNF687-AS1, PRKACB, ENSG00000254635, ERG, PTENP1, CTDSP1, SRCAP, ZDHHC14, ENSG00000235079,
GMPR2, PHETA1, NEURL4, ITGA2B, SEC23A, ENSG00000119812, RAB9B, AF106564.1, RNF6, ENSG00000213204, SLC4A7, PKIB, ENSG00000228917, COG7, ENSG00000215464, IL1R1, IL6ST-DT, TNFRSF11A, USPL1, DNASE1L2, EIF4B, AC016773.1, UBQLN1-AS1, SLC25A28, TUBB2A,
SFI1, EXOC2, SOCS6, MFSD11, DPH3, LINC02593, U47924.2, ENSG00000249141, CDK18, SNX5, LEMD3, LIN52, ENSG00000238123, USP42, SNORA78, GALNT7-DT, WDR13, PLAT, ALG10B, LAG3, TEAD3, PDXDC2P, LINC02363, PRDX3, ENSG00000232445,
SFXN4, AL008721.2, LSS, INTS3, MTIF3, INTS13, MOSMO, MIR3180-5, ITGB5, TOP6BL, EPM2A-DT, SNAI3, C11orf68, RSL1D1, CNOT11, COL13A1, ENSG00000280160, LGALS3BP, PCK1, PRRT2, ENSG00000223508, ENSG00000273734, SNHG28, ENSG00000250344, AC058791.1,
ENSG00000275674, ZNF75D, POLR3F, FADS2, POT1, USP33, CCDC57, ZNF436, TRIM35, WDFY2, INO80C, PTPRH, RTRAF, HSPA1A, ELOB, SMIM14, SLC27A1, AK6, PPP1R10, CKMT2-AS1, RNF145, PHF13, TRAK2, OSTF1, RBM7,
RPRD1A, ACADS, TPM2, UBAP1, RPIA, GAS7, WDR70, ATP6AP1, PIGN, LIF-AS1, ATP6V1G2, AC134043.2, TIGD7, HTD2, KRIT1, DRAP1, DAB2IP, AC011474.2, SAXO2, TBC1D32, TAF10, ERBB3, IDNK, CDC16, MTAP,
AKAP8L, CCND1, CYTH3, MKRN2, CROCCP3, GTF2IRD1P1, SRRM5, ZNF664, MYO9A, UBE2A, ENSG00000255073, EIF3F, NAA80, LITATS1, UVSSA, PNRC1-DT, AC020558.1, ENSG00000232412, RASSF8, B3GAT3, NID1, POGZ, IQCN, AC100778.2, LYPLAL1,
SELENOOLP, ENSG00000229167, DPY19L2, ACAA2, CCDC8, GFI1B, PHRF1, SLC35A2, CACNA1H, SCARB1, JPT1, ENSG00000232789, LINC03014, GBF1, MIR3646, ZBTB40, CD40, WWP2, HMOX2, CRTAP, ZNF395, CD82, LRRC75B, ENSG00000279255, MAGEF1,
ENSG00000267750, ENSG00000280440, ABHD8, HLCS, EIF2S3, GDAP2, AGR2, ENSG00000231654, STK38L, AP4S1, KCNB1, RASSF10, GGA2, AC022154.1, ENSG00000246323, PDCL3, CACNA1F, TBPL1, SCAF8, RUVBL1-AS1, KCTD18, EDRF1-DT, OPLAH, PTGES3, PIGO,
DMWD, CEP170B, PLAUR, IFNAR1, MAP1S, TAF5, INTS5, ZSCAN5A, LTV1, ENSG00000229862, GATA3-AS1, FASTKD4, SAMM50, TIMM8B, ARHGEF2, PRPSAP2, TMEM51, NTN3, ENSG00000260782, PGBD2, ENSG00000230658, FOXA2, KIAA0586, CCNE1, SNU13,
CFAP299, ENSG00000280155, SMURF2, ZSWIM8, USP9X, FBXW5, DNAH2, ISG20, DNAI4, GRB7, TMEM191A, TCTA, ELK1, TCEA2, NAPG, SURF1, AC004908.2, MICU3, BCOR, KTN1-AS1, SMIM13, MIR3913-1, UBE2T, FBXO6, SLC25A32,
NOP14, UBA2, RCN2, AREG, CDO1, IGFN1, VKORC1L1, DEXI, MCEMP1, ATG16L2, GSDMD, RAB39A, TSC22D4, GLE1, ITPKC, ZDHHC5, ARL8B, CRLF1, ENSG00000260352, ENSG00000282988, CPNE2, SLC35G2, CROCCP2, ADAMTSL5, TXNDC17,
ADCK2, GSS, IARS2, LRRFIP2, ENSG00000280233, PKDCC, AC243547.2, SCARNA17, TXLNA, RRN3, CCDC192, RAB1A, CPT2, KRABD2, TMEM134, CCDC42, ZNF784, LRRC63, RPS6, ENSG00000188223, PRKCD, ARL6IP6, UBE2D2, MICAL2, SEMA5B,
TMEM147, ZNF467, GPR180, GFUS, SLC25A37, POU2F2, ENSG00000258653, SSR1, ADM2, PIGQ, ADCK5, RPS25, ZNRD2, TIMELESS, FOXD3, YJU2, VPS72, GTF2H5, TPM3, ZC3H6, AL359258.2, FAM86MP, CLMB, CIMAP3, PRCP,
ABITRAM, SLC38A9, EXOSC3, ENSG00000275198, MAP3K12, NLK, C15orf61, EDARADD, ATP7B, ANKRD33B, ENSG00000282827, NR2F1, ARID5A, CDK16, CCDC136, VPS9D1, PORCN-DT, ZNF775-AS1, OTUD4, ISG15, LINC00466, YRDC, SNORA26, SIRT2, BBS10,
H4C16, CNBD2, MZT2B, DMAP1, ENSG00000237298, ESPNL, SLC33A1, RPP25L, IFT52, TMEM43, WNT5A-AS1, DBNDD1, CCNG2, ENSG00000260000, CARS2, ZNF256, LINC02985, ZNF527, TRAPPC3, CCKBR, KDELR1, PIK3CB, RTEL1-TNFRSF6B, PRRC2B, PDCD5,
GIPC2, CD2BP2, LOC124904890, HCRTR1, SLC2A4RG, ENSG00000233246, VAPA, ENSG00000237517, ENSG00000250938, ENSG00000242162, STAT4, LOC104613533, ANAPC5, BPNT2, MIR132, RORA, BZW2, MON1B, EIF3A, ZNF630, APIP, AC145124.1, ALAD, NPM1, PLOD1,
RGMB, SYT14, TFAP4, PPP1R16B, ACVR1C, ZBTB8A, PBXIP1, USP36, NAA60, NEU3, HEATR1, ATP9B, ZFTA, IQCH-AS1, TSPAN5, ENSG00000231840, MMD, LRP11, ATP5PO, USP25, TNFAIP3, ENSG00000257830, LOC124904695, DUT, ENSG00000214145,
ZNF787, PDCD1, RAB26, FGD5-AS1, WASF2, ATF7IP2, KIAA0040, NOL4L, MCMBP, TMC5-AS1, PSMB9, HLX, AC110769.2, HERC5, PCIF1, ENSG00000248101, RTN2, LOC105377134, VPS45, ENSG00000272273, ASF1A, KCNK5, RDH13, RPUSD2, PVR,
ECD, ERCC6L2-AS1, SOD1, RGS10, SOX9, APLNR, CNIH3, SLC24A1, MAPK10, ANKS3, SKIDA1, ZMYM6, CLSTN1, ARMCX5, HOOK1, LOC124905119, ENSG00000229291, AC010271.2, KCNC4-DT, CCNI, MTF1, AP001628.2, PPP1R14B-AS1, RALA, NUP93,
ENSG00000236514, BCL2, WWC2, ENSG00000250629, WAPL-DT, TNNT1, STARD9, JAK1, TMX4, MIR5708, AP001437.1, SOCS3-DT, COG8, FAM110D, PATL1-DT, AC064801.1, CCNL1, ARFGEF2, ADIPOR1, CDC42EP2, RAB6A, RMND5B, CCDC148, RUSF1-DT, ENSG00000279362,
ZKSCAN5, PUS7, TZMP1, TTC38, H2AC7, SEMA3C, TMEM185B, NPAS1, BRINP2, IPO4, ENSG00000275468, ABCA7, BCL2L2, FPGT-TNNI3K, PHPT1, IRX4, MPHOSPH9, TSPAN15, SLC2A1, LAMB2, TFB1M, ENKD1, ENSG00000267952, EPS15L1, ENSG00000111780,
LYPLA1, SCO1, PRR13, HACL1, COPS5, HCFC1R1, CHSY1, ADGRA2, SENP8, PAM16, MAN1A1, ENSG00000255513, MRPS27, GLRA3, ENSG00000269516, PPFIA3, SLC7A11, ENSG00000283251, ENSG00000256164, NHERF1, PYROXD1, ENSG00000255198, CLUH, ANKRD16, G6PC3,
ENSG00000273179, PAFAH1B2, SEC14L1, JPH3, FBXL2, CDK14, TMEM64, LRWD1, KRT19, IQCH, HAUS5-DT, RSKR, SYCN, ENSG00000253666, ENO1, NAXD-AS1, NCOA3, PAXBP1-AS1, ENSG00000262481, UBL4A, MAPK7, ZNF181, DUS2, PLCD1, MIR760,
BMAL1, SUMO1, GPC1, CSPP1, SCN4B, ARCN1, CPTP, CPD, DCTN6, ENSG00000151067, CSNK1G3, DSCC1, CHRNA7, ENSG00000271474, ENSG00000277142, TGS1, ENSG00000243479, HYAL3, RABGAP1L-DT, ENSG00000256594, PABPN1, ZKSCAN3, ING5, PLTP, ALDH6A1,
KIDINS220, DCTN5, CBR1, KIF2C, PRPF40A, AC093512.1, FRMD6-AS1, PIGZ, ARHGAP8, CDKN2B-AS1, RPL4, ECE1, S100A11, CDHR1, C16orf46, RND1, TMED10, SKAP2, BCR, BAG2, MAPKAPK5-AS1, CRIM1-DT, PLOD2, ANXA7, SNORD54,
HACD3, MIR2113HG, ARF1, PFKP, NFIA, PAQR3, KDSR-DT, HDGFL3, TTC36-AS1, DHTKD1, OGFR, RUSC1-AS1, MEF2C, TADA3, DIS3L2, LEPROT, ANKRD12, HOXA10, SHISA4, ETV4, ENSG00000272822, DUT-AS1, TNS2, EHD1, CPSF4,
CDC42BPG, PUS7L, ENSG00000267173, HOXA9, WARS1, TMCC3, MTURN, RNF122, DPH2, VMA22, ENSG00000223653, HDHD5, ARPC4-TTLL3, PNMA1, ZFYVE19, POLR2J4, RTL8A, CPSF3, AC108142.1, ETV5, KLLN, C1orf50, CCDC88B, ENSG00000232912, GPCPD1,
FBH1, LHPP, PAFAH1B1, PTPRB, ENSG00000236153, SDHAF2, LOC124903852, LINC02321, FRMD6, ACTR10, CREB3L2, NTS, PTPRA, ANKRD11, CHD9NB, RRAGC, GRK5, ITFG2-AS1, TXNRD3, ABCB9, NIPA2, RHOF, TBXA2R, RFXANK, TRIP4,
RNU5E-1, CHCHD2P1, LOC101928782, RAB2B, GPBP1L1, AGPAT2, CNRIP1, PHF1, TIPIN, IRAK1, AC007663.3, OTUB2, MRPS26, IPO5, ECI2, PRMT1, ENSG00000226510, FRMD5, EOLA2-DT, TBC1D2B, TUBG1, INO80B-WBP1, STAMBPL1, TOP2B, AC023790.2,
PRDX4, PSMC3, SNX6, SREBF2, ENSG00000100101, DANCR, NUDT21, SLC28A2-AS1, CARHSP1-DT, AC024267.6, ZC3H13, SNORA24, CEBPA, SGO2, ICAM4-AS1, WDR87, GVQW3, CDT1, ZNF607, ZNF358, IFNAR2, SERINC4, SLC9A1, CHRAC1, RMC1,
ZNF791, AIF1L, SPIDR, SLC9A7, NSD1, DRG2, AC091271.1, NOL9, ITGA7, ENSG00000263963, MGST3, TTC9, ARL11, RHOT2, GPR146, GPC2, NRXN3, DRG1, LTB4R2, AL645608.7, RNGTT, IGLV1-44, IL1RAP, MIR5689HG, AP000640.1,
SACK1H, PDIK1L, FKBP9, HNRNPLL, PKD2, RNF215, ENSG00000258101, PRELID3B, FOSL1, KLHDC7A, NAAA, FAM187A, PPP1R13L, MPRIP, ABR, AL449266.1, CSGALNACT2-DT, MYL12A, ZMYM5, MIR4664, MMEL1, SECISBP2L, GON7, ACBD4, STXBP3,
ARL4C, ST3GAL4, ADAMTS7, LPCAT4, VPS51, CADM1, ENSG00000253618, HK2-DT, PRR5L, COXFA4L2, LAMP3, HSPB8, GART, ENSG00000279673, PIP4K2B, TATDN2, RHPN1, CYP2T1P, PRKRA, EMC2, TEFM, COL4A5, MIR548AW, RRS1, RBBP9,
GINS2, GTPBP2, PLXDC2, STAG3L4, PTTG1, AP2A1, PPM1G, CENPL, PPARA, BLVRB, ENSG00000213888, COMMD3-BMI1, LOC105372435, AC008608.2, PDE8A, DUS3L, ANAPC13, ARHGEF3, KANSL2, KIF20B, KCTD7, AC096536.2, COX6A1, P2RX1, GALK2,
C10orf143, ZNF736, SEPTIN11, USP34-DT, RPAP3, C11orf91, DMRTC2, ZNF121, ZC3H4, EME2, NBPF25P, PSMA5, IFFO1, RUNX2, TTBK2, ACACA, SAT1, FKBP10, NLRX1, TESK1, GK, ENPP3, GNPTG, MAN1A2, AL359878.1,
AP001267.2, MIR124-1HG, MTX1, AC026458.2, B3GNT4, CCDC15, ELMO2, RFX2, AL161772.1, ETF1, SOX21, NMU, MINAR1, TXNL4B, CEP192, TST, SYCE1L, ENSG00000278144, BSG, RHOA, MORC3, CTNS, PRSS27, PAIP1, TRADD,
BRI3BP, LINC01547, FKBP3, SNAP23, TMEM97, ZNF56P, MARK3, PLEKHO2, ST6GALNAC6, LMCD1, AC067930.1, ZCCHC4, SLC22A4, ERCC8, FAM86KP, PEF1, CCDC40, PIBF1, EPHX1, ENSG00000169093, RIC8B, ADA, PPP1R12C, MCOLN2, TTC23L-AS1,
PTGES2-DT, ICMT-DT, TFAM, Z94721.1, LRRC49, LZTS3, ENSG00000264300, PKNOX2-DT, MICAL1, RNF169, FBXW11, ROCK2, YPEL2, AC073263.2, ITGB4, ARHGAP10, WNT9A, TMEM106C, SHCBP1, POLM, RAP1A, NEUROG2-AS1, PAX9, LINC02205, METTL2A,
SDCCAG8, B4GALNT4, SEZ6L2, GALNT14, ILKAP, LRRC3-DT, NOL4, SLC38A6, SESN1, MIR3667HG, LRRC61, RAB33B, CAT, MIPOL1, ANKRD17-DT, TMEM41B, PDE4A, DHX35, OSBPL9, HOXA3, ARSG, HOXB13, MIAT, CASP3, TCIRG1,
TJP3, GLDC, DGCR6L, NT5C, ENSG00000231170, C6orf62, IGF2, AC015912.3, FKBPL, URAHP, RTL8C, MYO3A, SEC31A, TCTN1, MRPL43, DRC4, KCNK7, ZNF74, INPP5K, ENSG00000232098, HEXIM2, RNVU1-4, ARID5B, MRM2, ENSG00000130703,
KRABD3, MKLN1-AS, RAB5B, LRRC47, FZD4, NDUFB2-AS1, IPO9, EP400, CLN6, AKTIP, SNRPD3, WDR89, SFXN3, CCT6P3, ORC3, HLA-F, ENSG00000252211, CHSY3, SNX24, EPB41L1, PLIN3, ADGRE5, LRPPRC, ERBB2, IFT25,
LINC00240, FAM111A-DT, RAB8B, MAVS, PPP1R26, SLC41A3-AS1, CASC3, TBC1D16, DPYSL5, AC092119.2, ALG12, EIF1AD, POLD3, TUT4, COA3, ACAP1, ARHGDIA, DIXDC1, SLC2A8, PDXK, CHD8, AP000879.2, DRC3, AC015795.1, NDUFV1-DT,
CCDC91, RNVU1-3, YWHAE, SBF2-AS1, ZNG1A, ZNF425, ERLIN2, TPI1P2, CYB5R1, WBP4, QTRT1, KIF12, RAN, SH3BGRL2, MRPL45, HCFC2, EXD1, KCNC1, GORASP1, TMEM38A, ITGB3BP, TWSG1-DT, ERI1, RPL26L1-AS1, TMEM39B,
JAM2, SNX2, SQSTM1, OGT, EXOC1, TSC22D3, SERTAD3-AS1, MRPS14, SMAD5, SPOP, ELF2, GDF9, HEXB, SNUPN, TMEM181, HNRNPA3, ENSG00000246263, GOT1, TK1, ZBTB3, LINC00941, RNVU1-1, TMEM198, MAPKAPK5, ENSG00000264488,
COQ7, NPRL3, SPATS2L, ZSWIM9, KHDC4, SELENOW, SZT2, MSMO1, GSDME, ASH1L, TFR2, RAB4A, GCC2-AS1, MAGOH, GXYLT1, MAN2C1, TCEA1, BACE2, BRPF1, MIR4470, LRATD2, TTLL4, GPAT4, H1-4, LOC127814295,
ENSG00000276089, ECE2, CDK5R1, AP000355.1, CECR2, RASAL1, KPTN, NTN1, CSKMT, ISL2, THADA, CA11, RBM28, LATS2, BAHD1, PDZD4, ENSG00000245059, SMUG1, GOLT1B, MEGF6, ENSG00000253603, SRSF7, NQO2, SELENOM, SOCS7,
EVA1B, RTF1, NFKBIE, RHOBTB2-AS1, AC008734.2, SNX30-DT, NFYC, NLE1, CD276, INPP1, ZNF398, NUTM2A-AS1, PSMD1, CDK2AP2, ENSG00000272969, LHFPL5, ASF1B, LINC01144, FOXS1, ENSG00000283411, ZBED4, PIP5K1B, BORCS5, CRABP2, ENSG00000278966,
SYNGR3, UNC5B, CAMK2N2, SH2B2, AL353708.3, STON1, ULBP3, POLR3G, AC009961.1, ENSG00000235501, SLC22A5, SBSN, RPS6KC1, ZDHHC21, ACBD7, GPX6, MRTO4, STARD7, DNAJC22, SLC1A1, ETFB, SOCS3, TAF6, ATP1A3, SDR39U1,
MIA3, HDIP1, UBP1, TMSB15B, PML, GHR, MRPL10, SF3A3, RPN2, RHOBTB3, IPO13, TYW1, EIF3J-DT, NUDT16, TLE3, MXD3, RNU6ATAC34P, SHF, PDCD2, NR1H3, AL352984.1, PHKA2, TRAF6, ADISSP, MAP3K1,
MARCHF6-DT, GABARAPL1, SMARCAD1, NOLC1, SUN2, SPATA1, ATP6V1G2-DDX39B, ENSG00000215154, ZNF579, DDB2, PPP3CA-DT, LARP1B, ATP4A, H2AZ2, LINC01224, ATP11C, AC073957.2, RNU6ATAC, SSBP2, AC026691.1, HILPDA-AS1, PHLDA1, ASPH, MGAT1, FRY,
WHR1, ZNF263, FRAS1, KCTD15, STEEP1, TMEM14A, AC113189.1, WDR11, F2RL1, MKLN1, CENPW, MALT1, SLC25A33, JADE3, ZDHHC8BP, RETREG1, SCAND1, BCL3, SMIM30, ZDHHC12, TRPV2, ENSG00000236617, INO80B, YOD1, BIN3,
ZNF155, PPP1R16A, UBB, PRKCZ, MRPS15, ENSG00000266929, VEZF1, SMIM24, AC011445.1, ABCD3, MLLT3, JARID2, LRRK2, LARP7, YBEY, STX5-DT, PSME2, EPHA2, BKGD, RAB5C, ENSG00000254483, DCDC2, SLC5A6, CTNNBIP1, HSP90AA1,
ITGB3, ST6GALNAC4, PPP1R11, CBLB, GPX4, ENSG00000116957, NEK3, MXI1, PPP2R1B, YAP1, LINC02643, AP1S2, HMGB1, HADHA, AC051619.6, ADAM33, ENSG00000176124, PTPRU, AL031665.2, TMEM131L, FAAP100, CFAP298, HELB, MYCL, GPR137,
TTL, CRBN, ENSG00000225521, RHOV, ATP13A3, ENSG00000280040, PJVK, NECAB2, RIMKLB, TBX18, MBLAC2, RNU2-17P, SPCS2, AC006299.1, ENSG00000231584, BRAF, MSX1, ENSG00000204055, ZNF624, MMP11, FOXN3-AS1, PUS1, TRIM21, RHOG, CNTN2,
ENSG00000256248, AL135905.1, CRYBG2, KANSL3, AC005332.1, LOC105372244, SH3YL1, ADSS1, LRRC23, TTC6, HNRNPL, AC027801.3, ITPKA, SIRT3, ZNF136, EMC4, ENSG00000228265, MIR212, TMEM165, USP4, ATP5MF, KIT, CCSER1, AC091965.1, AP001453.1,
RAB3D, ENSG00000112541, AL450344.3, FAM13A, XPO1, NAGLU, U62317.1, MROH6, ENSG00000224467, CALCOCO1, NKX2-2, G3BP2, AC126763.1, CRK, POMP, METTL27, NRAS, CIB1, PPA1, LOC101929073, NAP1L1, AC110285.6, EFCAB13, RAC3, NCK2,
ZBTB43, PMS2CL, ENSG00000239911, DNAJB14, PTENP1-AS, ACAD9, MTF2, PPP1R35, TLE2, GLRX2, ENSG00000272896, RING1, UNC119, ISG20L2, TBX20, LOC105373496, ARFIP1, FN1, SP3, PRXL2B, RAC2, BLTP1, FAM219A, LRRC28, PPP4R1,
C17orf100, RAB12, ENSG00000259621, KLF2, ICAM3, SNX1, TBX4, ASCC1, GDPD3, VAMP7, THAP6, PRKN, SDHAF1, NUCLEOLIN, FUZ, ZNF768, FAM193A, SLC25A35, LINC01366, SEPTIN4, RNU1-134P, SFT2D2, HYCC1, SNHG10, COLGALT1,
PLCD3, ADAMTS3, SERPINB5, PXYLP1, SEPTIN9, MAP3K11, PROSER3, CLCN6, PKM, JMJD7-PLA2G4B, GLYCTK, MEGF8, UGP2, ENSG00000256100, SLC4A2, GRK6, TOM1, ZNF321P, C19orf38, PTER, SNHG1, PSMD9, CCDC186, EOLA2, KITLG,
DAB2, AP3M1, IFITM10, RNVU1-21, SWI5, EGFLAM, RBPMS, MSC-AS1, LINC01806, KPNB1, PARD6G-AS1, SEMA4B, ENSG00000164053, RNF141, ENSG00000254670, MTNAP1, CDCA4, RFNG, HIC1, ENSG00000260519, TMEM37, POLH, CDHR3, TSNAX, ENSG00000206145,
AP003068.1, KIF21B, CEBPE, ENSG00000259053, CFAP210, PNPLA8, ZNF605, ENSG00000268061, TUBB2B, ENSG00000260101, RASGEF1C, DPEP2, HSPA12A, MCOLN1, RAB22A, DERA, MIR219A2HG, ENSG00000226239, EGR1, ZMYM1, ENSG00000226465, LRRC14, AL591684.1, MEOX1, IRS4,
PLEKHA5, HSD17B4, RNF214, LINC01508, SLC44A3-AS1, ENSG00000170919, LZIC, ENSG00000276087, SAPCD2, TGFBR1, ZCWPW1, ENSG00000245958, TIGD1, PROZ, ENSG00000229766, MLF2, SKA2, RNF19A, CARNMT1, DOC2A, N4BP1, MARCHF3, TWIST1, GATA2, TPRN,
CD9, SLC25A48, ENSG00000231856, COG6, CKS2, RN7SKP114, GPR78, NKPD1, IRF2BP1, AP2S1, LOC100505942, ENSG00000265342, CAD, BAZ1B, ABLIM3, MLEC, ATG7, LOC124902280, PRKAA1, KCND3, AKT3, AC114956.3, LINC01558, ENSG00000215878, AL023806.1,
EPHB6, AC073957.1, RANGRF, ENSG00000227438, MARCHF10, VPS28, VAMP1, CNIH4, CNOT7, ACAT2, PAK1IP1, SRRM3, ELP6, RTN4RL2, SHPRH, ZNF25, ARPC5L, DMC1, LINC02722, STK32B, POU3F1, ENSG00000277653, NCOR2, DNAJC1, ENSG00000273269,
IPO9-AS1, CTNNA1, FMNL3, CNBP, KIZ, CAPRIN1, ALG11, ENSG00000260233, AC091564.6, NSUN6, ENSG00000263809, PSMB3, MED7, ENSG00000278404, FUCA2, TMEM263, CLPTM1L, EXTL2, PCBP3, NABP1, LMX1B-DT, ENSG00000244300, TUT1, NOP9, SLC6A6,
S100A16, POLK, DIO3OS, TBK1, SLC25A24, ENSG00000271119, NUCB1, PCGF5, PNRC2, TPST1, RNF24, MIR4258, ATAT1, PKP4, THAP12, SOWAHB, DHCR7-DT, GFI1, AL451042.1, ENSG00000274934, STX10, CPNE7, C11orf24, HBS1L, WIPI1,
CASTOR1, SRP9, AL162231.2, G6PD, PTBP2, STARD5, MTMR7, QSOX2, CCND3, TNFRSF12A, ISY1-RAB43, BLZF1, KCTD21, ENSG00000251131, AC084018.1, USP30, MIR4710, STOML1, ENDOV, ACER2, PARN, SH2D3C, ENSG00000234233, CD81-AS1, GAREM2,
NFXL1, GNA13, FAM168A, PTOV1-AS1, MCM8, LRIG2, ACSF2, SMG1P3, SVOP, FBN1, MORF4L1, GLB1, MBD3L1, ISY1, HOOK3, TRMT2B, IFT54, RAB27A, AL354892.1, BAK1, ENSG00000235924, RCAN2, PELO, ENSG00000279329, NEUROD2,
MORN4, DNAJB1, ENSG00000280194, SEPTIN7, ENSG00000260992, CRHR2, NKD1, UBAC2, MOGAT3, PHF7, SLC8A2, SNAPC3, KCMF1, DNAJC28, FAAH, LOC107984643, NTF3, LPP-AS2, DYNC1LI2, KCNJ4, DPH5, ELP5, ADAM17, ENSG00000272162, NUDT3,
LOC105372165, PDK1, SLC29A3, TPRG1L, KCNIP3, STX12, BICD1, TMED7-TICAM2, ENSG00000237054, C1orf56, ABHD17C, EIF2S1, ANKRD17, NHSL2, RPF2, UBE2J1, TMEM234, CPZ, SUSD2, STX11, SCP2, TENT5B, ZNF233, MOCOS, ENSG00000256407,
PCNX3, PDGFA, ENSG00000279174, PPT2, ENSG00000283528, RNF217, BTBD6, GRAMD1B, PLSCR4, LGALS3, SLC75A1, ZNHIT1, EIF5, NRSN2, LRRC10B, ENSG00000273432, TMC4, AC124067.2, AQP6, SYPL1, PEMT, PDXP, OPA3, BTBD7, ADAMTS1,
UBIAD1, RNF115, PBX3, ENSG00000203761, PTPA, MOB1B, FGFR1OP2, TCF7L1, PYCR1, SURF6, SCYL3, CEBPA-DT, TENT5C, STK32C, LINC02615, AC006058.3, AP3B1, TUBGCP2, PRSS23, ENSG00000272057, ERN1, PIN4, ANKRA2, LOC100130612, ACTR6,
FHL1, PPHLN1, AGO1, ECH1, ZSWIM4, ENSG00000258704, ATXN7, ENSG00000267188, AKIP1, MPZL2, ERMARD, MIR5191, KIF14, ANXA5, RHCE, SLC6A12, AP001363.2, ARHGAP24, SLCO4C1, HES2, CCDC85C, STPG2, MOB1A, SAYSD1, HSF2,
SSR3, SLAIN2, PPEF1, ENSG00000235214, ERICH6B, TNFRSF13B, ENSG00000237352, PPP1R13B-DT, INTS12, P3H3, SUFU, USP24, GPHN, SHISA8, MYL12B, FIGNL1, ZBTB24, EPCAM, TMEM107, LOC105372430, GPBP1, CGGBP1, SLU7, NDFIP1, MYH9,
CTXN1, ENSG00000228903, UBE2O, ENSG00000279257, CCDC9B, ENSG00000272894, PARP3, MBD2, TRIM36, SEMA6A, CELSR1, ZNF677, CHGA, MAGOH-DT, FOXP4, CA5BP1, ARID2, LINC03011, ENSG00000272277, KIF22, KIF9, ABRAXAS1, ZNF207, ATP6V1B2, CAPN12,
LOC101927702, DAB1, CDA, GMFG, HTATSF1, ARSI, CPLX2, CDC42EP1, TRIB3, NEGR1, CTSD, TMEM17, DHDDS, IQSEC2, AC068025.1, DHRS11, RTBDN-AS1, MED6, NUBP2, UBE2R2, VSIG10L, RMRP, SLC29A1, STRIP2, TBC1D31,
ESF1, LRRC1, KHK, DDX3X, TRIM59-IFT80, BCL11A, SIRAL2, ARHGEF26, KREMEN2, TMCC1-DT, AKAP1-DT, FAM110C, CDC20B, YWHAH-AS1, ZDHHC2, MON2, ARHGAP33, ODC1, MIR200CHG, TRAPPC9, TESMIN, GNE, AC011815.1, FMR1-AS1, ZDHHC17,
MESD, RPS6KA5, ZNF516-DT, ADAP1, MYSM1, ENSG00000255050, ATP8A1, ENSG00000276784, TSG101, TSSC4, SF3A2, AC079949.2, TBL1XR1, LACC1, COX7A2L, SLC66A3, LYL1, ZBED11, SLC39A14, KIN, ADARB1, ANAPC4, MIR4515, TXNDC11, MAP2,
ENSG00000250061, OXNAD1, ZFAND3, CST2, KLF11, SAR1B, TCF19, SH3GLB2, SPTY2D1, AL022724.2, CHEK1, CCT7, RANBP9, SCOC, ENSG00000276609, EIF2AK4, NEFH, AC117394.2, MLXIP, PNPLA6, TRABD, PITRM1, HEBP2, BNIP3, MAPKAP1,
RELT, MSRB2, ENSG00000283208, UBE4B, HNRNPR, EML4, EMG1-1, ZNF565, EMC3, GATA6-AS1, LINC01664, SUGT1P3, TRIM24, ANLN, PAWR, AC079834.2, PRADC1, ZNF254, SNORA14B, ZNF8-ERVK3-1, LINC02870, FERMT2, UQCRC2, ZMYM4, PYROXD2,
CCN5, VCF1, ENO3, MIR4512, PANK2, DNMT3L, SDCBP, CBFA2T3, B3GALT4, TRMT6, FCHSD2, IRGQ, ENSG00000239881, MIR4309, GFOD1, LRRC27, MIR3147, ING2-DT, SNRPA1, ARHGAP31-AS1, HS3ST3B1, TRIM28, NBN, SCLY, LIMS1,
ABCA11P, IP6K2, ENSG00000233483, PSMA6, ATP6V0E2-AS1, ENSG00000234571, SYS1-DBNDD2, MFSD2A, AC098850.2, STAG2, HERC1, UQCRQ, ATM, ATG5, ACTL6A, DNAJC10, PLBD2, NAA40, AL139035.1, CLBA1, CALD1, MYADM, SLC29A2, CYP2S1, PLS1,
ENSG00000249572, SLC52A2, DNAH10, PLPP4, UQCRFS1-DT, MME, MICAL3, MLLT10, MIR6126, LETM2, CNOT9, CIART, CTDP1, TXNDC12, BCL7C, ALYREF, ENSG00000141979, CPEB1, CA5B, AGAP2-AS1, SIN3B, SNORA24B, TLE5, LOC105372710, ENSG00000228791,
SMIM7, GABARAP, SRCAP-AS1, NTRK1, IGSF9B, HOXA13, KLHDC10, ENSG00000253477, SFMBT2, LSG1, BRWD3, PDK4, PRP4K, RNF213, LOC101927993, LMAN1, TNFAIP1, BBS1, ENSG00000283619, LCIIAR, USP54, RAPGEF6, CYBRD1, RPE, CHTF8,
SRD5A3, ACSL4, GCA, XKRX, SRRM2-AS1, CRYZ, GPR157, WDR37, MGAT4B, ACLY, PITX1, TAOK2, CXXC1, SCARA3, DYRK3, DLEC1, NRG1, MED22, FRS2, ERCC2, SLC7A8, EXD2, SLC35F3, GPSM2, ZNF57,
SHKBP1, CD46, RPL23AP79, MKNK2, NMRAL1, SERPINE2, LRRC45, ENSG00000272762, UBL7, MFSD12, SLC16A3, ENSG00000272752, ARRB1, TRAF1, TARS2, AP001107.2, COL5A1, CSTB, AC018653.3, AL020994.3, PECR, ENSG00000256028, PPP5D1P, RPP40, LRRCC1,
ENSG00000268364, MANEAL, TMEM191C, TPBGL, CIDEB, SLC28A3, EPM2AIP1, PLSCR3, HAUS3, SFXN2, WNT9B, MOGS, SCAMP5, ENSG00000279886, NDUFAF1, ENSG00000261431, NDUFA10, P2RY2, FOXJ2, TINCR, ENSG00000263917, CCT2, TRPM2, CEP95, PDPK1

Factor: KLF15 (KLF transcription factor 15)
